Toll Like Receptor signaling(Mus musculus)
Mus musculus (genes given as human orthologs), Harmonizome dataset WikiPathways Pathways 2014

Link: http://www.wikipathways.org/instance/WP88_r80116
Set type: pathway

Genes (33):
ABI1 CASP3 CASP8 CHUK EIF2AK2 FADD IKBKB IKBKE IKBKG IRAK1 IRAK2 IRAK3 IRAK4 IRF3 MAL MAP2K6 MAPK14 MXD3 MYD88 NFKB1 NFKB2 NR2C2 RALBP1 TAB2 TBK1
TICAM1 TICAM2 TIRAP TLR2 TLR3 TLR4 TRAF3 TRAF6
